Phenotype: muscle cell of metathoracic lateral transverse muscle 3
Species: Drosophila melanogaster
Database: FlyBase phenotype annotations (phenotypic class, or the anatomical structure affected)
Description: Any muscle cell (FBbt:00005074) that is part of some metathoracic lateral transverse muscle 3 (FBbt:00058409).
Identifier: FBbt:00000578
Synonyms: T3 LT3 cell; T3 pet3 cell
Parent terms: is a metathoracic lateral transverse muscle cell; is a muscle cell of lateral transverse muscle 3; part of metathoracic lateral transverse muscle 3

Genes whose perturbation gives this phenotype (1):
- Dr (Drop): Dr<Δ68> PMID:9486795
